glycosaminoglycan metabolic process
Xenopus laevis, Gene Ontology annotations

The chemical reactions and pathways involving glycosaminoglycans, any of a group of linear polysaccharides composed of repeating disaccharide units.

Identifier: GO:0030203
Synonyms: glycosaminoglycan metabolism
Parent terms: is a aminoglycan metabolic process
Child terms with annotated genes: peptidoglycan metabolic process (3); glycosaminoglycan biosynthetic process (14); glycosaminoglycan catabolic process (5); hyaluronan metabolic process (10)
Aspect: biological process
Evidence codes: IEA electronic annotation

Genes annotated directly (2):
- gns.L (glucosamine (N-acetyl)-6-sulfatase L homeolog): acts upstream of or within, IEA
- gns.S (glucosamine (N-acetyl)-6-sulfatase S homeolog): acts upstream of or within, IEA

Further genes annotated to more specific terms (23):
b3galt6.L, b3galt6.S, b3gat3.L, b4galt7.L, b4galt7.S, gusb.L, gusb.S, has1.S, has2.L, has2.S, has3.S, hs3st1.L, hs3st1.S, hs3st1l.L, hs3st1l.S, itih2.L, itih2.S, itih5.L, itih5.S, lyg2.S, pglyrp1.S, pglyrp2.L, tgds.S
